Organism: Rattus norvegicus
Source: Rat Genome Database, Mammalian Phenotype annotations

Genes whose perturbation gives this phenotype (1):
- Cftr (CF transmembrane conductance regulator): PMID:29190650

Further genes annotated to more specific terms (2):
- Prkg2 (protein kinase cGMP-dependent 2)
- Nppc (natriuretic peptide C)

Phenotype: abnormal epiphyseal plate morphology
any structural anomaly of the cartilaginous center of ossification on the bones permitting growth of the bone in both directions during development
Identifier: MP:0006395
Synonyms: abnormal epiphyseal cartilage; abnormal epiphysial plate morphology; abnormal growth plate morphology
Parent terms: is a abnormal skeleton development
Child terms with annotated genes: abnormal long bone epiphyseal plate morphology (2)
